atrial heart septal defect
Drosophila melanogaster, Alliance of Genome Resources disease annotations

A heart septal defect located in in the septum that separates the two atria of the heart.

Identifier: DOID:1882
Synonyms: atrial septal defect; atrial septal defects; atrioseptal defect; auricular septal defect; congenital atrial septal defect; interatrial septal defect
Parent terms: is a heart septal defect
Child terms with annotated genes: atrioventricular septal defect (10); rapadilino syndrome (1); Holt-Oram syndrome (2); Ritscher-Schinzel syndrome (4); central conducting lymphatic anomaly (1); atrial heart septal defect 1 (1); atrial heart septal defect 2 (1); atrial heart septal defect 3 (1); atrial heart septal defect 4 (2); atrial heart septal defect 6 (2); atrial heart septal defect 7 (1); atrial heart septal defect 9 (1); Oculootofacial Dysplasia (1); Atrial Septal Defect with Atrioventricular Conduction Defects (1)
Evidence codes: IEA electronic annotation

Associated genes (8):
- bi (bifid): implicated via orthology, IEA based on TBX2 (Hsa)
- dpp (decapentaplegic): implicated via orthology, IEA based on BMP4 (Hsa)
- H15 (H15): implicated via orthology, IEA based on TBX20 (Hsa)
- Mhc (Myosin heavy chain): implicated via orthology, IEA based on MYH6 (Hsa)
- mid (midline): implicated via orthology, IEA based on TBX20 (Hsa)
- pnr (pannier): implicated via orthology, IEA based on GATA4 (Hsa)
- Sos (Son of sevenless): implicated via orthology, IEA based on SOS1 (Hsa)
- tup (tailup): implicated via orthology, IEA based on ISL1 (Hsa)

Further genes annotated to more specific terms (20):
- Ccn (Ccn)
- CG8202 (uncharacterized protein)
- CG9951 (uncharacterized protein)
- Creld (Cysteine rich with EGF like domains)
- CRMP (Collapsin Response Mediator Protein)
- Dhc93AB (Dynein heavy chain at 93AB)
- Dim1 (Dim1)
- Eip75B (Ecdysone-induced protein 75B)
- Eip78C (Ecdysone-induced protein 78C)
- Eph (Eph receptor tyrosine kinase)
- Mks1 (Meckel syndrome, type 1)
- Ndf (Nucleosome-destabilizing factor)
- Oseg2 (Outer segment 2)
- RecQ4 (RecQ4 helicase)
- salm (spalt major)
- salr (spalt-related)
- Strump (Strumpellin)
- tin (tinman)
- tld (tolloid)
- tok (tolkin)
